# myelocyte

Organism: Homo sapiens
Source: Harmonizome dataset TISSUES Text-mining Tissue Protein Expression Evidence Scores
Set type: tissue
Association: protein-tissue associations from automated text-mining of biomedical literature
Measurement: association by text-mining

A bone-marrow cell: especially: a motile cell with cytoplasmic granules that gives rise to the blood granulocytes and occurs abnormally in the circulating blood (as in myelogenous leukemia). (BRENDA Tissue and Enzyme Source Ontology, BTO_0000734)

Genes (114):
- HAX1 (HCLS1 associated protein X-1)
- LTF (lactotransferrin)
- CEBPE (CCAAT enhancer binding protein epsilon)
- FUT4 (fucosyltransferase 4)
- MPO (myeloperoxidase)
- CD33 (CD33 molecule)
- CD34 (CD34 molecule)
- IL3 (interleukin 3)
- CLC (Charcot-Leyden crystal galectin)
- ITGAM (integrin subunit alpha M)
- IL5 (interleukin 5)
- CSF3 (colony stimulating factor 3)
- CSF3R (colony stimulating factor 3 receptor)
- CSF2 (colony stimulating factor 2)
- LYZ (lysozyme)
- G6PC3 (glucose-6-phosphatase catalytic subunit 3)
- RARA (retinoic acid receptor alpha)
- NAT9 (N-acetyltransferase 9)
- PLAUR (plasminogen activator, urokinase receptor)
- CSF2RA (colony stimulating factor 2 receptor subunit alpha)
- CEBPG (CCAAT enhancer binding protein gamma)
- CD19 (CD19 molecule)
- SLC25A37 (solute carrier family 25 member 37)
- RPL11 (ribosomal protein L11)
- SLC25A26 (solute carrier family 25 member 26)
- ARPC3 (actin related protein 2/3 complex subunit 3)
- MYC (MYC proto-oncogene, bHLH transcription factor)
- ELANE (elastase, neutrophil expressed)
- HCLS1 (hematopoietic cell-specific Lyn substrate 1)
- IL5RA (interleukin 5 receptor subunit alpha)
- FUT7 (fucosyltransferase 7)
- ALPG (alkaline phosphatase, germ cell)
- ALPL (alkaline phosphatase, biomineralization associated)
- ALPP (alkaline phosphatase, placental)
- LCN2 (lipocalin 2)
- CLEC4E (C-type lectin domain family 4 member E)
- ACP3 (acid phosphatase 3)
- CD68 (CD68 molecule)
- RAC2 (Rac family small GTPase 2)
- FGR (FGR proto-oncogene, Src family tyrosine kinase)
- ABL1 (ABL proto-oncogene 1, non-receptor tyrosine kinase)
- ZSCAN1 (zinc finger and SCAN domain containing 1)
- CD7 (CD7 molecule)
- PLSCR1 (phospholipid scramblase 1)
- FCN1 (ficolin 1)
- TACC3 (transforming acidic coiled-coil containing protein 3)
- CD38 (CD38 molecule)
- HOXB8 (homeobox B8)
- ADIPOQ (adiponectin, C1Q and collagen domain containing)
- LCA10
- MZF1 (myeloid zinc finger 1)
- CCL3L1 (C-C motif chemokine ligand 3 like 1)
- SBDS (SBDS ribosome maturation factor)
- IFI16 (interferon gamma inducible protein 16)
- EEF1A2 (eukaryotic translation elongation factor 1 alpha 2)
- HAVCR1 (hepatitis A virus cellular receptor 1)
- S100B (S100 calcium binding protein B)
- ARHGDIB (Rho GDP dissociation inhibitor beta)
- FCN3 (ficolin 3)
- IL6 (interleukin 6)
- NCAM1 (neural cell adhesion molecule 1)
- KLK1 (kallikrein 1)
- BCR (BCR activator of RhoGEF and GTPase)
- KITLG (KIT ligand)
- TCN1 (transcobalamin 1)
- IKZF1 (IKAROS family zinc finger 1)
- FCN2 (ficolin 2)
- MIB1 (MIB E3 ubiquitin protein ligase 1)
- IRAK3 (interleukin 1 receptor associated kinase 3)
- GATA2 (GATA binding protein 2)
- MYBL2 (MYB proto-oncogene like 2)
- LIM2 (lens intrinsic membrane protein 2)
- IFNA1 (interferon alpha 1)
- ETFA (electron transfer flavoprotein subunit alpha)
- PPP1R12A (protein phosphatase 1 regulatory subunit 12A)
- FLT3 (fms related receptor tyrosine kinase 3)
- CUX1 (cut like homeobox 1)
- DAXX (death domain associated protein)
- RUNX1 (RUNX family transcription factor 1)
- TMPO (thymopoietin)
- CD79A (CD79a molecule)
- VIM (vimentin)
- KLK8 (kallikrein related peptidase 8)
- LGALS7 (galectin 7)
- CD14 (CD14 molecule)
- CEACAM6 (CEA cell adhesion molecule 6)
- CAMP (cathelicidin antimicrobial peptide)
- B4GALT6 (beta-1,4-galactosyltransferase 6)
- WNT10A (Wnt family member 10A)
- SRGN (serglycin)
- SPI1 (Spi-1 proto-oncogene)
- CD72 (CD72 molecule)
- RAG1 (recombination activating 1)
- PPARGC1B (PPARG coactivator 1 beta)
- CHI3L1 (chitinase 3 like 1)
- G6PD (glucose-6-phosphate dehydrogenase)
- IL12B (interleukin 12B)
- CD177 (CD177 molecule)
- TREM1 (triggering receptor expressed on myeloid cells 1)
- DAND5 (DAN domain BMP antagonist family member 5)
- RNASE3 (ribonuclease A family member 3)
- HSF4 (heat shock transcription factor 4)
- CD22 (CD22 molecule)
- FEN1 (flap structure-specific endonuclease 1)
- GFI1 (growth factor independent 1 transcriptional repressor)
- PHYH (phytanoyl-CoA 2-hydroxylase)
- JMJD6 (jumonji domain containing 6, arginine demethylase and lysine hydroxylase)
- CA3 (carbonic anhydrase 3)
- CYBA (cytochrome b-245 alpha chain)
- EPX (eosinophil peroxidase)
- FTL (ferritin light chain)
- FTH1 (ferritin heavy chain 1)
- IL4 (interleukin 4)
- CCL3 (C-C motif chemokine ligand 3)
